Organism: Homo sapiens
Source: ChEA3 tissue library, urinary
Content: genes co-expressed with the factor in samples of this tissue

Co-expressed genes (300):
MPHOSPH9, MTBP, SRSF10, MATR3, GTF2H2, XPO1, HELLS, MCM8, NUP43, PTBP2, FANCD2, CEP57L1, ZNF714, NAA25, MMS22L, NUP155, CCDC150, EXOSC2, ZKSCAN8P1, WDR76, SYCP2L, DDX55, ZRANB3, TEX15, BRIP1,
RPL7L1, WDR12, ZYG11A, ZNF530, ZNF230, OTUD3, ZNF620, ZC3H14, ZFP30, FANCM, SUV39H2, EDRF1, ESCO2, GSTCD, CEP78, CCDC138, FBXO22, POLQ, CEP97, SF3B3, UBE3D, CPSF2, DFFA, POLR2D, ZNF215,
TTF2, NEU3, MTX3, ZNF24, ZNF594, ZNF283, RPS6KB1, SGTB, WDR62, TRIM59, SCO1, DDX52, WDR17, GINS4, ZGRF1, G2E3, TEFM, UTP6, ZBTB24, AMD1, RP11-673D15.8, DBF4B, ZNF234, SNRNP48, HBS1L,
ZNF567, TAS2R31, GATC, RBBP4, QTRT2, SRSF1, AUNIP, IFT56, IPO9, KNTC1, TAS2R43, SASS6, DCAF16, TAS2R46, LINC02210, ZNF639, AKR7A2P1, GTF3C3, TBC1D31, FANCB, ADAT2, MEIOC, LSM11, ELP2, G3BP1,
SMYD4, METTL16, RP3-468K18.6, NUP42, BRCA1, DNA2, METTL2A, CENPK, EMC3-AS1, LRRC58, HAUS3, CHRNA5, BLM, TEX10, TAS2R20, KHDC4, SMU1, MTPAP, CWF19L1, FERRY3, CEP76, ZFAND4, FBXO5, TADA2A, ANAPC5,
SLITRK5, ATP6V0A2, UTP15, ZNF829, AKAP5, PAXIP1, DNAJC24, RP11-288K12.1, GPR63, ZCCHC8, NOL9, RIF1, C17orf75, THAP5, RPGRIP1L, SLF1, CEP83, NT5DC3, RBM26, DGCR8, RBM28, SPRTN, RP11-63K6.1, ZSCAN23, ACVR2B,
CNOT10, ESCO1, HNRNPU, AIRIM, XRCC2, RPL21P121, BTN2A3P, NCBP3, SGO2, GMPS, NAA15, ATL2, PPM1E, SCML2, PTCD2, CEP295, ARIH2, HACE1, U2SURP, TAS2R50, RAD18, ZNF286A, POLR3A, KIF18B, GAPDHP15,
SCAI, POLA1, QRSL1, DDX11, NUP35, ATAD5, ZNF678, UMPS, POLG2, LRIG2, MTREX, ZNF8, MAPKAPK5, AGBL3, GTF2H3, TXNDC16, NOM1, DFFB, RLIM, DDX18, TMPO, KNL1, BMPR1A, BUB3, SDE2,
ZNF724, ZNF382, PTCD3, DIS3L, FAM204A, ZNF461, ZKSCAN5, AC011043.2, AC011841.1, PM20D2, RAD51C, ZNF589, RBM15, MED12L, RAD1, GDPD1, ZNF529, CENPL, KRR1, ORC6, TTC5, ZNF280C, MCM10, FAM216A, PARPBP,
EARS2, ZNF271P, PANK3, NKAPD1, CCP110, ORC2, PRPF39, RFC3, PHF6, PLD6, ALG10B, ZNF850, SNX5, LMBR1, LRRC34, SPC24, CHEK2, ARHGEF39, SRBD1, TSNAX, AFG2A, TAS2R63P, MIS12, LRCH2, ZNF207,
USP37, SNRPD1, GPRASP3, NRDE2, TXLNA, THOC5, KIF14, TMEM209, NEK4, CHEK1, TAS2R19, WDR73, TYW5, MSH6, ZNF17, FIGNL1, CCNT1, NR2C1, PLCXD1, GINS1, CHRNA3, RPP14, TCERG1, SEC22C, TUBD1,
RP11-436M15.1, OGFOD1, TIPIN, BTBD10P2, SKA1, HSPA8P3, ANAPC7, NAA30, FZD3, SIMC1, DMC1, ZNF346, VMA21, ZNF570, LRRC37A9P, KIAA1958, SLC60A2, RPUSD3, RP11-62C3.8, METTL2B, AGO3, DNAJC7, MED17, RP11-578F21.1, NONO

Transcription factor: ZSCAN12 (zinc finger and SCAN domain containing 12)
